Factor: TP53BP1 (tumor protein p53 binding protein 1) (part 6 of 6)
Species: Homo sapiens
Database: GTRD 20.06
Method: at least one ChIP-seq meta-cluster of the factor in the promoter, -1000 to +100 bp from the transcription start site

Bound genes, continued:
SNRPA1, SNRPA1-DT, SNRPB, SNRPB2, SNRPC, SNRPD1, SNRPD2, SNRPD3, SNRPE, SNRPF, SNRPF-DT, SNRPG, SNRPN, SNTB1, SNTB2, SNTG1, SNTG2, SNTG2-AS1, SNU13, SNUPN, SNURF, SNW1, SNX1, SNX10, SNX10-AS1,
SNX11, SNX12, SNX13, SNX14, SNX15, SNX16, SNX17, SNX18, SNX19, SNX2, SNX21, SNX22, SNX24, SNX25, SNX25P1, SNX29, SNX3, SNX30, SNX30-DT, SNX32, SNX4, SNX5, SNX6, SNX7, SNX8,
SNX9, SOAT1, SOBP, SOCS1, SOCS2, SOCS2-AS1, SOCS3, SOCS3-DT, SOCS4, SOCS5, SOCS6, SOCS7, SOD1, SOD2, SOD3, SON, SORBS1, SORBS2, SORBS3, SORCS1, SORCS2, SORD, SORL1, SORT1, SOS1,
SOS2, SOSTDC1, SOWAHC, SOWAHD, SOX1, SOX11, SOX12, SOX13, SOX2, SOX2-OT, SOX21, SOX3, SOX30, SOX5, SOX6, SOX8, SOX9, SOX9-AS1, SP1, SP100, SP110, SP2, SP3, SP4, SP6,
SP9, SPA17, SPACA5, SPACA6, SPACA9, SPAG1, SPAG16, SPAG17, SPAG4, SPAG5, SPAG7, SPAG8, SPAG9, SPARC, SPART, SPART-AS1, SPAST, SPATA1, SPATA13, SPATA17, SPATA2, SPATA20, SPATA24, SPATA2L, SPATA32,
SPATA33, SPATA4, SPATA41, SPATA6, SPATA6L, SPATA7, SPATC1L, SPATS1, SPATS2, SPATS2L, SPC24, SPC25, SPCS1, SPCS2, SPCS3, SPDL1, SPDYC, SPECC1, SPECC1-DT, SPECC1L, SPECC1L-ADORA2A, SPEF1, SPEG, SPEN, SPESP1,
SPG11, SPG21, SPHK1, SPHK2, SPICE1, SPIDR, SPIN1, SPIN2A, SPIN2B, SPIN3, SPIN4, SPINK2, SPINK9, SPINT1, SPINT1-AS1, SPINT2, SPIRE1, SPIRE2, SPMAP2L, SPMIP4, SPMIP8, SPNS1, SPO11, SPOCD1, SPOCK1,
SPON1, SPOP, SPOPL, SPOUT1, SPP1, SPPL2A, SPPL2B, SPPL3, SPRED1, SPRED2, SPRED3, SPRING1, SPRTN, SPRY1, SPRY2, SPRY4, SPRYD3, SPRYD4, SPRYD7, SPSB1, SPSB3, SPSB4, SPTAN1, SPTB, SPTBN1,
SPTBN4, SPTLC1, SPTSSA, SPTSSB, SPTY2D1, SPX, SQLE, SQLE-DT, SQSTM1, SRA1, SRARP, SRBD1, SRC, SRCAP, SRD5A1, SRD5A3, SRD5A3-AS1, SREBF1, SREBF2, SREK1, SREK1IP1, SRF, SRFBP1, SRGAP1, SRGAP2,
SRGAP3, SRI, SRM, SRP14, SRP14-DT, SRP19, SRP54, SRP68, SRP72, SRP9, SRPK1, SRPK2, SRPRA, SRPRB, SRR, SRRD, SRRM1, SRRM2, SRRM2-AS1, SRRM4, SRRM5, SRRT, SRSF1, SRSF10, SRSF11,
SRSF2, SRSF3, SRSF4, SRSF5, SRSF6, SRSF7, SRSF8, SRSF9, SRXN1, SS18, SS18L1, SS18L2, SSB, SSBP1, SSBP2, SSBP3, SSBP3P5, SSBP4, SSC4D, SSH1, SSH2, SSH3, SSNA1, SSPN, SSR1,
SSR2, SSR3, SSR4, SSR4P1, SSRP1, SSTR1, SSTR2, SSTR3, SSU72, SSU72-AS1, SSX2IP, ST13, ST20, ST20-MTHFS, ST3GAL1, ST3GAL2, ST3GAL3, ST3GAL4, ST3GAL5, ST3GAL6, ST6GAL1, ST6GAL2, ST6GALNAC3, ST6GALNAC4, ST6GALNAC5,
ST6GALNAC6, ST7-AS1, ST7-OT4, ST7L, ST8SIA1, ST8SIA2, ST8SIA4, ST8SIA6, STAC, STAG1, STAG1-DT, STAG2, STAG3, STAG3L3, STAG3L4, STAG3L5P, STAM, STAM-DT, STAM2, STAMBP, STAMBPL1, STAP2, STAR, STARD10, STARD13,
STARD3, STARD3NL, STARD4, STARD5, STARD6, STARD7, STARD8, STARD9, STAT1, STAT2, STAT3, STAT4-AS1, STAT5B, STAT6, STAU1, STAU2, STC1, STC2, STEAP1, STEAP2, STEAP2-AS1, STEAP3, STEAP4, STEEP1, STIL,
STIM1, STIM2, STIM2-AS1, STIMATE, STIMATE-MUSTN1, STIP1, STK11, STK11IP, STK16, STK17A, STK17B, STK24, STK25, STK26, STK3, STK31, STK32A, STK32B, STK32C, STK33, STK35, STK36, STK38, STK38L, STK4,
STK4-DT, STK40, STKLD1, STMN1, STMN2, STMN3, STMP1, STN1, STOM, STOML1, STOML2, STON2, STOX1, STOX2, STPG1, STPG2, STRA6, STRADA, STRADB, STRAP, STRBP, STRIP1, STRIP2, STRN, STRN3,
STRN4, STT3A, STT3A-AS1, STT3B, STUB1, STUB1-DT, STUM, STX12, STX16, STX16-NPEPL1, STX17, STX18, STX18-AS1, STX1A, STX2, STX3, STX5, STX5-DT, STX6, STX7, STX8, STXBP1, STXBP2, STXBP3, STXBP4,
STXBP5, STXBP5-AS1, STXBP5L, STXBP6, STYX, STYXL1, SUB1, SUCLA2, SUCLA2-AS1, SUCLG1, SUCLG2, SUCLG2-DT, SUCO, SUDS3, SUFU, SUGCT, SUGP1, SUGP2, SUGT1, SUGT1-DT, SUGT1P1, SUGT1P3, SUGT1P4-STRA6LP, SUGT1P4-STRA6LP-CCDC180, SULF1,
SULF2, SULT1C4, SULT4A1, SUMF2, SUMO1, SUMO2, SUMO3, SUN1, SUN2, SUOX, SUPT16H, SUPT20H, SUPT3H, SUPT4H1, SUPT5H, SUPT6H, SUPT7L, SUPV3L1, SURF1, SURF2, SURF4, SURF6, SUSD1, SUSD3, SUSD6,
SUV39H2, SUZ12, SV2A, SVBP, SVIL, SVIP, SVOPL, SWAP70, SWI5, SWT1, SYAP1, SYBU, SYCE1L, SYCE2, SYCE3, SYCP2, SYCP2L, SYDE1, SYDE2, SYF2, SYK, SYMPK, SYN1, SYN2, SYN3,
SYNCRIP, SYNDIG1, SYNE1, SYNE1-AS1, SYNE2, SYNE4, SYNGAP1, SYNGR1, SYNGR2, SYNGR4, SYNJ1, SYNJ2, SYNJ2BP, SYNJ2BP-COX16, SYNM, SYNPO, SYNPO2, SYNPR, SYNRG, SYP, SYPL1, SYPL2, SYS1, SYS1-DBNDD2, SYT1,
SYT10, SYT11, SYT12, SYT13, SYT17, SYT2, SYT3, SYT4, SYT5, SYT6, SYT7, SYT9, SYTL1, SYTL2, SYVN1, SZRD1, SZT2, TAB1, TAB2, TAB3, TAC1, TAC3, TACC1, TACC2, TACC3,
TACO1, TACR1-AS1, TACR3, TADA1, TADA2A, TADA2B, TADA3, TAF1, TAF10, TAF11, TAF12, TAF13, TAF15, TAF1A, TAF1A-AS1, TAF1B, TAF1C, TAF1D, TAF2, TAF3, TAF4, TAF4B, TAF5, TAF5L, TAF6,
TAF6L, TAF7, TAF8, TAF9, TAF9B, TAFA2, TAFA4, TAFA5, TAFAZZIN, TAGAP-AS1, TAGLN, TAGLN2, TAGLN3, TALDO1, TAMALIN, TAMM41, TANC1, TANGO2, TANGO6, TANK, TAOK1, TAOK2, TAOK3, TAP1, TAP2,
TAPBP, TAPBPL, TAPT1, TAPT1-AS1, TARBP1, TARBP2, TARDBP, TARS1, TARS2, TARS3, TAS1R1, TASOR, TASOR2, TASP1, TAT-AS1, TATDN1, TATDN2, TATDN3, TAX1BP1, TAX1BP1-AS1, TAX1BP3, TBC1D1, TBC1D10A, TBC1D10B, TBC1D12,
TBC1D13, TBC1D14, TBC1D15, TBC1D16, TBC1D17, TBC1D19, TBC1D2, TBC1D20, TBC1D22A, TBC1D22B, TBC1D23, TBC1D24, TBC1D25, TBC1D2B, TBC1D31, TBC1D32, TBC1D4, TBC1D5, TBC1D8, TBC1D8-AS1, TBC1D8B, TBC1D9, TBC1D9B, TBCA, TBCB,
TBCC, TBCCD1, TBCD, TBCEL, TBCK, TBK1, TBKBP1, TBL1X, TBL1XR1, TBL2, TBL3, TBP, TBPL1, TBPL2, TBX15, TBX2, TBX22, TBX6, TBXA2R, TBXAS1, TC2N, TCAF1, TCAIM, TCEA1, TCEA2,
TCEAL1, TCEAL3, TCEAL4, TCEAL7, TCEAL8, TCEAL9, TCEANC, TCEANC2, TCERG1, TCF12, TCF15, TCF19, TCF24, TCF25, TCF3, TCF4, TCF7, TCF7L1, TCF7L2, TCFL5, TCHP, TCIM, TCIRG1, TCN2, TCOF1,
TCP1, TCP11L1, TCTA, TCTN1, TCTN2, TCTN3, TDG, TDP1, TDP2, TDRD3, TDRKH, TDRKH-AS1, TDRP, TEAD1, TEAD2, TEAD3, TEAD4, TEC, TECPR1, TECPR2, TECR, TECTA, TEDC1, TEDC2, TEF,
TEFM, TEKT3, TELO2, Telomerase-vert, TEN1, TEN1-CDK3, TENM2, TENM3, TENM4, TENT2, TENT4A, TENT4B, TENT5A, TENT5B, TENT5C-DT, TENT5D, TEP1, TEPSIN, TERC, TERF1, TERF2, TES, TESK1, TESK2, TESMIN,
TET1, TET2, TET3, TEX10, TEX14, TEX14BP, TEX19, TEX2, TEX22, TEX261, TEX264, TEX30, TEX38, TEX9, TFAM, TFAP2A, TFAP2B, TFAP4, TFB1M, TFB2M, TFCP2, TFCP2L1, TFDP1, TFDP2, TFE3,
TFEB, TFF3, TFG, TFIP11, TFIP11-DT, TFPI, TFPI2, TFPT, TFR2, TFRC, TGDS, TGFA, TGFB1I1, TGFB2, TGFB3, TGFBI, TGFBR1, TGFBR2, TGFBR3, TGFBRAP1, TGIF1, TGIF2, TGIF2-RAB5IF, TGOLN2, TGS1,
THADA, THAP1, THAP10, THAP11, THAP12, THAP2, THAP3, THAP4, THAP5, THAP6, THAP7, THAP7-AS1, THAP8, THAP9, THAP9-AS1, THBS1, THBS2, THBS3, THBS3-AS1, THBS4, THEM4, THEM6, THEMIS2, THNSL1, THNSL2,
THOC1, THOC2, THOC3, THOC5, THOC6, THOC7, THOP1, THRA, THRAP3, THRB, THSD4, THSD7A, THSD7B, THTPA, THUMPD1, THUMPD2, THUMPD3, THUMPD3-AS1, THY1, THYN1, TIA1, TIAL1, TIAM1, TIAM1-AS1, TIAM2,
TICAM1, TICAM2, TICRR, TIFA, TIGAR, TIGD1, TIGD2, TIGD3, TIGD4, TIGD5, TIGD6, TIGD7, TIMCC, TIMELESS, TIMM10, TIMM10B, TIMM13, TIMM17A, TIMM17B, TIMM21, TIMM22, TIMM23, TIMM23B, TIMM29, TIMM44,
TIMM50, TIMM8A, TIMM8B, TIMM9, TIMMDC1, TIMP1, TIMP2, TIMP3, TINAGL1, TINCR, TINF2, TIPARP, TIPE1, TIPIN, TIPRL, TIRAP, TJAP1, TJP1, TJP2, TJP3, TK1, TK2, TKFC, TKT, TLCD1,
TLCD3A, TLCD3B, TLCD4, TLCD4-RWDD3, TLCD5, TLE1, TLE1-DT, TLE2, TLE3, TLE4, TLE5, TLK1, TLK2, TLL1, TLL2, TLN1, TLN2, TLNRD1, TLR3, TLR5, TM2D1, TM2D2, TM2D3, TM4SF19-AS1, TM6SF2,
TM7SF2, TM7SF3, TM9SF1, TM9SF2, TM9SF3, TM9SF4, TMA16, TMA7, TMBIM4, TMBIM6, TMC4, TMC5, TMC6, TMC7, TMCC1, TMCC1-DT, TMCC2, TMCC3, TMCO1, TMCO6, TMED1, TMED10, TMED2, TMED3, TMED4,
TMED5, TMED7, TMED7-TICAM2, TMED8, TMED9, TMEFF1, TMEFF2, TMEM101, TMEM106A, TMEM106B, TMEM106C, TMEM107, TMEM108, TMEM109-DT, TMEM11, TMEM11-DT, TMEM115, TMEM116, TMEM117, TMEM120A, TMEM120B, TMEM121, TMEM121B, TMEM123, TMEM123-DT,
TMEM125, TMEM126A, TMEM126B, TMEM127, TMEM128, TMEM129, TMEM131, TMEM132A, TMEM132B, TMEM132D, TMEM134, TMEM135, TMEM138, TMEM141, TMEM143, TMEM144, TMEM145, TMEM147, TMEM147-AS1, TMEM14A, TMEM14B, TMEM14B-DT, TMEM14C, TMEM150A, TMEM150C,
TMEM154, TMEM158, TMEM160, TMEM161A, TMEM161B, TMEM161B-DT, TMEM164, TMEM165, TMEM167A, TMEM167B, TMEM168, TMEM169, TMEM17, TMEM170A, TMEM170B, TMEM175, TMEM177, TMEM178A, TMEM178B, TMEM179B, TMEM18, TMEM18-DT, TMEM182, TMEM183A, TMEM184B,
TMEM184C, TMEM185B, TMEM186, TMEM187, TMEM192, TMEM198, TMEM198B, TMEM200A, TMEM200B, TMEM200C, TMEM201, TMEM203, TMEM205, TMEM208, TMEM209, TMEM213, TMEM214, TMEM215, TMEM216, TMEM217, TMEM218, TMEM219, TMEM220, TMEM220-AS1, TMEM221,
TMEM222, TMEM223, TMEM229A, TMEM230, TMEM231, TMEM232, TMEM234, TMEM237, TMEM242, TMEM243, TMEM245, TMEM248, TMEM25, TMEM250, TMEM253, TMEM254, TMEM255B, TMEM256, TMEM258, TMEM259, TMEM260, TMEM263, TMEM263-DT, TMEM266, TMEM267,
TMEM268, TMEM269, TMEM274P, TMEM30A-DT, TMEM33, TMEM35B, TMEM37, TMEM38A, TMEM38B, TMEM39A, TMEM39B, TMEM41A, TMEM41B, TMEM42, TMEM43, TMEM44, TMEM45A, TMEM47, TMEM50A, TMEM50B, TMEM52, TMEM53, TMEM54, TMEM59, TMEM60,
TMEM62, TMEM63A, TMEM63B, TMEM63C, TMEM64, TMEM65, TMEM67, TMEM68, TMEM69, TMEM70, TMEM72, TMEM79, TMEM80, TMEM82, TMEM86A, TMEM87A, TMEM87B, TMEM8B, TMEM9, TMEM91, TMEM92, TMEM94, TMEM97, TMEM98, TMEM9B,
TMF1, TMLHE, TMOD1, TMOD2, TMOD3, TMPO, TMPO-AS1, TMPOP2, TMPPE, TMSB10, TMSB15B, TMSB4X, TMT1A, TMT1B, TMTC1, TMTC2, TMTC3, TMTC4, TMUB1, TMUB2, TMX1, TMX2, TMX2-CTNND1, TMX3, TMX4,
TNC, TNFAIP1, TNFAIP2, TNFAIP3, TNFAIP8, TNFRSF10A, TNFRSF10A-DT, TNFRSF10B, TNFRSF10B-AS1, TNFRSF10C, TNFRSF10D, TNFRSF11A, TNFRSF11B, TNFRSF12A, TNFRSF19, TNFRSF1A, TNFRSF1B, TNFRSF21, TNFRSF6B, TNFSF10, TNFSF12, TNFSF12-TNFSF13, TNFSF13, TNFSF9, TNIK,
TNIP1, TNIP2, TNIP3, TNK1, TNK2, TNKS, TNKS2, TNKS2-DT, TNNC2, TNNI3, TNNT1, TNPO1, TNPO2, TNPO3, TNRC18, TNRC6A, TNRC6B, TNRC6C, TNS1, TNS2, TNS2-AS1, TNS3, TOB1, TOB1-AS1, TOB2,
TOE1, TOGARAM1, TOGARAM2, TOLLIP, TOLLIP-DT, TOM1, TOM1L1, TOM1L2, TOMM20, TOMM20L, TOMM22, TOMM34, TOMM40, TOMM40L, TOMM5, TOMM6, TOMM7, TOMM70, TONSL, TOP1, TOP1MT, TOP2A, TOP2B, TOP3A, TOP3B,
TOP6BL, TOPBP1, TOPORS, TOR1A, TOR1AIP1, TOR1AIP2, TOR1B, TOR2A, TOR3A, TOX, TOX-DT, TOX2, TOX4, TP53, TP53BP1, TP53BP2, TP53I13, TP53I3, TP53INP1, TP53INP2, TP53RK, TP53TG1, TP53TG5, TPBG, TPCN1,
TPCN2, TPD52, TPD52L1, TPD52L2, TPGS1, TPGS2, TPI1, TPI1P2, TPK1, TPM1, TPM2, TPM3, TPM3P9, TPM4, TPMT, TPP1, TPP2, TPPP, TPR, TPRA1, TPRG1L, TPRG1LP1, TPRKB, TPRN, TPST1,
TPST2, TPT1, TPX2, TRA2A, TRA2B, TRABD, TRABD-AS1, TRABD2B, TRADD, TRAF1, TRAF2, TRAF3, TRAF3IP2, TRAF3IP2-AS1, TRAF4, TRAF5, TRAF6, TRAF7, TRAFD1, TRAIP, TRAK1, TRAK2, TRAM1, TRAM1L1, TRAM2,
TRAM2-AS1, TRAP1, TRAPPC1, TRAPPC10, TRAPPC11, TRAPPC12, TRAPPC13, TRAPPC14, TRAPPC2, TRAPPC2B, TRAPPC2L, TRAPPC3, TRAPPC4, TRAPPC5, TRAPPC6A, TRAPPC6B, TRAPPC8, TRAPPC9, TRAV3, TRBV30, TRCR1, TRDMT1, TRERF1, TREX1, TREX2,
TRGV1, TRGV8, TRH, TRIAP1, TRIB1, TRIB2, TRIB3, TRIL, TRIM11, TRIM13, TRIM16, TRIM16L, TRIM17, TRIM2, TRIM21, TRIM22, TRIM23, TRIM24, TRIM25, TRIM26, TRIM27, TRIM28, TRIM3, TRIM32, TRIM33,
TRIM35, TRIM36, TRIM37, TRIM39, TRIM4, TRIM41, TRIM44, TRIM45, TRIM46, TRIM47, TRIM5, TRIM52, TRIM56, TRIM59, TRIM59-IFT80, TRIM6, TRIM6-TRIM34, TRIM61, TRIM62, TRIM65, TRIM66, TRIM68, TRIM69, TRIM71, TRIM8,
TRIM9, TRIO, TRIOBP, TRIP10, TRIP11, TRIP12, TRIP13, TRIP4, TRIP6, TRIQK, TRIR, TRIT1, TRMO, TRMT1, TRMT10A, TRMT10B, TRMT10C, TRMT11, TRMT112, TRMT13, TRMT1L, TRMT2A, TRMT2B, TRMT44, TRMT5,
TRMT6, TRMT61A, TRMT61B, TRMT9B, TRMU, TRNAU1AP, TRNP1, TRNT1, TRO, TROAP, TRPA1, TRPC1, TRPC4AP, TRPC5, TRPC6, TRPM3, TRPM4, TRPM7, TRPS1, TRPT1, TRPV3, TRPV4, TRPV6, TRRAP, TRUB1,
TRUB2, TSACC, TSC1, TSC2, TSC22D1, TSC22D1-AS1, TSC22D2, TSC22D3, TSC22D4, TSEN15, TSEN2, TSEN34, TSEN54, TSFM, TSG101, TSGA10, TSGA10IP, TSHR, TSHZ3, TSKU, TSKU-AS1, TSLIG1, TSLIG2, TSLIG3B, TSLIG3C,
TSLP, TSN, TSNARE1, TSNAX, TSNAX-DISC1, TSNAX-DT, TSNAXIP1, TSPAN10, TSPAN11, TSPAN12, TSPAN14, TSPAN15, TSPAN17, TSPAN18, TSPAN19, TSPAN2, TSPAN3, TSPAN31, TSPAN33, TSPAN4, TSPAN5, TSPAN6, TSPAN7, TSPAN9, TSPOAP1-AS1,
TSPY26P, TSPYL1, TSPYL2, TSPYL4, TSR1, TSR2, TSR3, TSSC2, TSSC4, TSSK3, TSSK6, TST, TSTD1, TSTD2, TSTD3, TTBK1, TTBK2, TTC1, TTC12, TTC12-DT, TTC13, TTC14, TTC14-DT, TTC17, TTC19,
TTC21A, TTC21B, TTC23, TTC23L, TTC23L-AS1, TTC27, TTC28, TTC28-AS1, TTC3, TTC31, TTC32, TTC33, TTC36-AS1, TTC38, TTC39A, TTC39B, TTC39C, TTC39C-AS1, TTC4, TTC41P, TTC5, TTC7A, TTC7B, TTC8, TTC9-DT,
TTC9C, TTF1, TTF2, TTI1, TTI2, TTK, TTL, TTLL1, TTLL11, TTLL12, TTLL13, TTLL3, TTLL4, TTLL5, TTLL6, TTLL7, TTLL9, TTPA, TTPAL, TTYH1, TTYH2, TTYH3, TUB, TUBA1A, TUBA1B,
TUBA1C, TUBA3FP, TUBA4A, TUBA4B, TUBB, TUBB2A, TUBB2B, TUBB3, TUBB3P1, TUBB4A, TUBB4B, TUBB6, TUBD1, TUBE1, TUBG1, TUBG2, TUBGCP2, TUBGCP3, TUBGCP4, TUBGCP5, TUBGCP6, TUFM, TUFT1, TULP1, TULP3,
TULP4, TUSC2, TUSC3, TUT1, TUT4, TUT7, TVP23A, TVP23B, TVP23C, TVP23C-CDRT4, TWF1, TWF2, TWF2-DT, TWIST1, TWNK, TWSG1, TWSG1-DT, TXLNA, TXLNG, TXN, TXN2, TXNDC11, TXNDC12, TXNDC15, TXNDC16,
TXNDC17, TXNDC5, TXNDC9, TXNIP, TXNL1, TXNL4A, TXNL4B, TXNRD1, TXNRD3, TYK2, TYMP, TYMS, TYRO3, TYSND1, TYW1, TYW1B, TYW2, TYW3, TYW5, TZMP1, U2AF1L4, U2AF2, U2SURP, U2SURP-AS1, UACA,
UAP1, UBA1, UBA2, UBA3, UBA5, UBA52, UBA6, UBA6-DT, UBAC1, UBAC2, UBAC2-AS1, UBALD1, UBALD2, UBAP1, UBAP2, UBAP2L, UBASH3B, UBB, UBC, UBE2A, UBE2B, UBE2C, UBE2D1, UBE2D2, UBE2D3,
UBE2D4, UBE2E1, UBE2E2, UBE2E2-DT, UBE2E3, UBE2F, UBE2F-SCLY, UBE2G1, UBE2G2, UBE2H, UBE2I, UBE2J1, UBE2J2, UBE2K, UBE2L3, UBE2L5, UBE2L6, UBE2M, UBE2N, UBE2O, UBE2Q1, UBE2Q2, UBE2Q2P1, UBE2Q2P13, UBE2R2,
UBE2S, UBE2T, UBE2V1, UBE2V2, UBE2W, UBE2Z, UBE3A, UBE3B, UBE3C, UBE3D, UBE4A, UBE4B, UBFD1, UBIAD1, UBL5, UBL7, UBL7-DT, UBLCP1, UBN1, UBN2, UBOX5, UBP1, UBQLN1, UBQLN1-AS1, UBQLN2,
UBQLN4, UBR1, UBR2, UBR3, UBR4, UBR5, UBR7, UBTD1, UBTD2, UBTF, UBXN1, UBXN11, UBXN2A, UBXN2B, UBXN4, UBXN6, UBXN7, UBXN8, UCHL1, UCHL1-DT, UCHL3, UCHL5, UCK1, UCK2, UCKL1,
UCP1, UCP2, UEVLD, UFC1, UFD1, UFD1-AS1, UFL1, UFM1, UFSP1, UFSP2, UGCG, UGDH, UGDH-AS1, UGGT1, UGGT2, UGP2, UGT3A1, UGT3A2, UHMK1, UHRF1, UHRF2, UIMC1, ULBP1, ULBP3, ULK1,
ULK2, ULK3, ULK4, UMAD1, UMPS, UNC119, UNC119B, UNC13A, UNC13B, UNC13D, UNC45A, UNC50, UNC5B, UNC5B-AS1, UNC5D, UNC79, UNC93B1, UNG, UNK, UNKL, UPF1, UPF2, UPF3A, UPF3B, UPK1B,
UPK3A, UPK3B, UPP1, UPP2, UPRT, UQCC1, UQCC2, UQCC3, UQCC4, UQCC5, UQCC6, UQCR10, UQCR11, UQCRB, UQCRB-AS1, UQCRC1, UQCRC2, UQCRFS1-DT, UQCRH, UQCRQ, URB1, URB2, URGCP, URGCP-MRPS24, URI1,
URM1, UROD, UROS, USB1, USE1, USF1, USF2, USH1C, USHBP1, USO1, USP1, USP10, USP11, USP12, USP13, USP14, USP15, USP16, USP18, USP19, USP2, USP20, USP21, USP22, USP24,
USP25, USP27X, USP27X-DT, USP28, USP3, USP3-AS1, USP30, USP31, USP32, USP33, USP34, USP34-DT, USP35, USP36, USP37, USP38, USP38-DT, USP39, USP4, USP40, USP42, USP43, USP44, USP45, USP46,
USP46-DT, USP47, USP48, USP49, USP5, USP51, USP53, USP54, USP6NL, USP7, USP8, USP9X, USPL1, UST, UTP11, UTP14A, UTP15, UTP18, UTP20, UTP23, UTP25, UTP3, UTP4, UTP6, UTRN,
UTS2B, UVRAG, UVSSA, UXS1, UXT, UXT-AS1, VAC14, VAMP1, VAMP2, VAMP4, VAMP5, VAMP7, VAMP8, VANGL1, VANGL2, VAPA, VAPB, VARS1, VARS2, VASH1, VASH2, VASN, VASP, VAT1, VAT1L,
Vault-3, VAV2, VAV3, VAX2, VBP1, VCAM1, VCAN, VCF1, VCF2, VCL, VCP, VCPIP1, VCPKMT, VDAC1, VDAC2, VDAC3, VDR, VEGFA, VEGFB, VEGFC, VEPH1, VEZF1, VEZT, VGF, VGLL3,
VGLL4, VHL, VHRT, VILL, VIM, VIM-AS1, VIPAS39, VIPR1, VIPR2, VIRMA, VIRMA-DT, VKORC1, VKORC1L1, VLDLR, VLDLR-AS1, VMA12, VMA21, VMA22, VMAC, VMP1, VOPP1, VPS11, VPS13A, VPS13B, VPS13B-DT,
VPS13C, VPS13D, VPS16, VPS18, VPS25, VPS26A, VPS26B, VPS26C, VPS28, VPS29, VPS33A, VPS33B, VPS33B-DT, VPS35, VPS35L, VPS36, VPS37A, VPS37C, VPS37D, VPS39, VPS41, VPS45, VPS4A, VPS4B, VPS50,
VPS51, VPS52, VPS53, VPS54, VPS72, VPS8, VPS9D1, VPS9D1-AS1, VRK1, VRK2, VRK3, VRTN, VSIG10, VSIG10L, VSIR, VSNL1, VSTM2A, VTA1, VTI1A, VTI1B, VTN, VTRNA1-1, VTRNA2-1, VWA1, VWA5A,
VWA5B2, VWA7, VWA8, VWA8-AS1, VWCE, VWDE, WAC, WAPL, WAPL-DT, WARS1, WARS2, WARS2-AS1, WAS, WASF1, WASF2, WASF3, WASH3P, WASHC2A, WASHC2C, WASHC2FP, WASHC3, WASHC4, WASHC5, WASL, WASL-DT,
WBP1, WBP11, WBP2, WBP4, WDCP, WDFY1, WDFY2, WDFY3, WDFY3-AS2, WDHD1, WDPCP, WDR1, WDR11, WDR11-DT, WDR12, WDR13, WDR17, WDR18, WDR19, WDR20, WDR24, WDR25, WDR26, WDR27, WDR3,
WDR31, WDR33, WDR35, WDR35-DT, WDR36, WDR37, WDR4, WDR41, WDR43, WDR44, WDR45, WDR45B, WDR46, WDR47, WDR48, WDR5, WDR53, WDR54, WDR55, WDR59, WDR5B, WDR5B-DT, WDR6, WDR62, WDR7,
WDR70, WDR73, WDR74, WDR75, WDR76, WDR77, WDR81, WDR82, WDR83, WDR83OS, WDR86, WDR86-AS1, WDR87, WDR89, WDR90, WDR91, WDR93, WDSUB1, WDTC1, WEE1, WEE2-AS1, WFDC2, WFDC3, WFS1, WHAMM,
WHR1, WHRN, WHSC1L2P, WIPF1, WIPF2, WIPF3, WIPI1, WIPI2, WIZ, WLS, WNK1, WNK2, WNK3, WNK4, WNT11, WNT2B, WNT3, WNT4, WNT5A-AS1, WNT5B, WNT7B, WNT9A, WNT9B, WRAP53, WRAP73,
WRNIP1, WSB1, WSB2, WSCD1, WSCD2, WTAP, WTAPP1, WTIP, WWC1, WWC2, WWC2-AS2, WWC3, WWOX, WWP1, WWP2, WWTR1, WWTR1-AS1, XAB2, XBP1, XIAP, XKR4-AS1, XKR5, XKR6, XKR7, XKR9,
XKRX, XNDC1N, XPA, XPC, XPNPEP1, XPNPEP3, XPO1, XPO4, XPO5, XPO6, XPO7, XPOT, XPOTP1, XPR1, XRCC1, XRCC2, XRCC3, XRCC4, XRCC5, XRCC6, XRN1, XRN2, XRRA1, XTBD1, XXYLT1,
XYLB, XYLT1, XYLT2, YAE1, YAE1-DT, YAF2, YAP1, YAP1-DT, YARS1, YARS2, YBEY, YBX1, YBX2, YBX3, YDJC, YEATS2, YES1, YIF1A, YIF1B, YIPF1, YIPF2, YIPF3, YIPF4, YIPF5, YIPF6,
YIPF7, YJU2, YJU2B, YKT6, YLPM1, YME1L1, YOD1, YPEL1, YPEL2, YPEL3, YPEL3-DT, YPEL4, YPEL5, YRDC, YTHDC1, YTHDC2, YTHDF1, YTHDF2, YTHDF3, YWHAB, YWHAE, YWHAG, YWHAH, YWHAQ, YWHAZ,
YY1, YY1AP1, Y_RNA, Z82244.2, Z93241.1, Z93930.2, Z94721.1, Z95114.4, Z96074.1, Z97205.2, Z97353.2, Z98752.4, Z99572.1, Z99774.1, Z99943.1, ZAR1L, ZBBX, ZBED1, ZBED11, ZBED3-AS1, ZBED4, ZBED5, ZBED5-AS1, ZBED6, ZBED8,
ZBED8L, ZBTB1, ZBTB10, ZBTB11, ZBTB12, ZBTB14, ZBTB17, ZBTB18, ZBTB20, ZBTB21, ZBTB22, ZBTB24, ZBTB25, ZBTB26, ZBTB3, ZBTB34, ZBTB35, ZBTB37, ZBTB38, ZBTB39, ZBTB4, ZBTB40, ZBTB41, ZBTB43, ZBTB44,
ZBTB44-DT, ZBTB45, ZBTB48, ZBTB49, ZBTB5, ZBTB6, ZBTB7A, ZBTB8A, ZBTB8B, ZBTB9, ZC2HC1A, ZC2HC1C, ZC3H10, ZC3H11A, ZC3H12A, ZC3H12C, ZC3H13, ZC3H14, ZC3H15, ZC3H18, ZC3H3, ZC3H4, ZC3H6, ZC3H7A, ZC3H7B,
ZC3H8, ZC3HAV1, ZC3HAV1L, ZC3HC1, ZC4H2, ZCCHC10, ZCCHC12, ZCCHC14, ZCCHC17, ZCCHC18, ZCCHC2, ZCCHC24, ZCCHC4, ZCCHC7, ZCCHC8, ZCCHC9, ZCRB1, ZCWPW1, ZCWPW2, ZDBF2, ZDHHC1, ZDHHC12, ZDHHC13, ZDHHC14, ZDHHC15,
ZDHHC16, ZDHHC17, ZDHHC18, ZDHHC2, ZDHHC20, ZDHHC21, ZDHHC22, ZDHHC24, ZDHHC3, ZDHHC4, ZDHHC5, ZDHHC6, ZDHHC7, ZDHHC8, ZDHHC8BP, ZDHHC9, ZEB1, ZEB1-AS1, ZEB2, ZEB2-AS1, ZER1, ZFAND1, ZFAND2A, ZFAND2A-DT, ZFAND2B,
ZFAND3, ZFAND3-DT, ZFAND4, ZFAND5, ZFAND6, ZFAS1, ZFAT, ZFC3H1, ZFHX2, ZFHX3-AS1, ZFHX4, ZFP1, ZFP14, ZFP2, ZFP28, ZFP28-DT, ZFP30, ZFP36, ZFP36L1, ZFP36L2, ZFP37, ZFP41, ZFP42, ZFP62, ZFP64,
ZFP69, ZFP69B, ZFP82, ZFP90, ZFP91, ZFP91P1, ZFPL1, ZFPM1, ZFPM2, ZFR, ZFR2, ZFTRAF1, ZFX, ZFX-AS1, ZFYVE1, ZFYVE16, ZFYVE19, ZFYVE21, ZFYVE26, ZFYVE27, ZFYVE9, ZGPAT, ZGRF1, ZHX1, ZHX1-C8orf76,
ZHX2, ZHX3, ZIC1, ZIC2, ZIC3, ZIC4, ZIK1, ZIM2, ZKSCAN1, ZKSCAN2, ZKSCAN2-DT, ZKSCAN3, ZKSCAN5, ZKSCAN7, ZKSCAN8, ZMAT1, ZMAT2, ZMAT3, ZMAT4, ZMAT5, ZMIZ1, ZMIZ2, ZMPSTE24, ZMYM1, ZMYM2,
ZMYM3, ZMYM4, ZMYM5, ZMYM6, ZMYND11, ZMYND12, ZMYND19, ZMYND8, ZNF10, ZNF100, ZNF101, ZNF106, ZNF107, ZNF112, ZNF114, ZNF12, ZNF121, ZNF132, ZNF133, ZNF134, ZNF135, ZNF136, ZNF138, ZNF14, ZNF140,
ZNF141, ZNF142, ZNF143, ZNF143-AS1, ZNF146, ZNF148, ZNF154, ZNF155, ZNF16, ZNF160, ZNF165, ZNF169, ZNF17, ZNF174, ZNF175, ZNF18, ZNF180, ZNF181, ZNF182, ZNF184, ZNF185, ZNF189, ZNF19, ZNF195, ZNF2,
ZNF20, ZNF200, ZNF202, ZNF205, ZNF207, ZNF211, ZNF212, ZNF213, ZNF213-AS1, ZNF214, ZNF217, ZNF219, ZNF22-AS1, ZNF221, ZNF222, ZNF223, ZNF224, ZNF225, ZNF225-AS1, ZNF226, ZNF227, ZNF229, ZNF23, ZNF230, ZNF230-DT,
ZNF232, ZNF232-AS1, ZNF234, ZNF235, ZNF236, ZNF236-DT, ZNF239, ZNF24, ZNF248, ZNF25, ZNF25-DT, ZNF250, ZNF251, ZNF252P, ZNF252P-AS1, ZNF253, ZNF254, ZNF256, ZNF26, ZNF260, ZNF263, ZNF264, ZNF266, ZNF267, ZNF268,
ZNF271P, ZNF273, ZNF274, ZNF276, ZNF277, ZNF28, ZNF280B, ZNF280C, ZNF280D, ZNF281, ZNF282, ZNF283, ZNF284, ZNF286A, ZNF286B, ZNF287, ZNF292, ZNF295-AS1, ZNF296, ZNF3, ZNF30, ZNF300, ZNF302, ZNF304, ZNF311,
ZNF316, ZNF317, ZNF318, ZNF319, ZNF32, ZNF320, ZNF321P, ZNF322, ZNF324, ZNF324B, ZNF326, ZNF329, ZNF331, ZNF333, ZNF334, ZNF335, ZNF337, ZNF337-AS1, ZNF33A, ZNF34, ZNF341, ZNF341-AS1, ZNF343, ZNF345, ZNF346,
ZNF347, ZNF35, ZNF354A, ZNF354B, ZNF354C, ZNF358, ZNF362, ZNF367, ZNF37A, ZNF37BP, ZNF382, ZNF383, ZNF384, ZNF385A, ZNF385D, ZNF391, ZNF394, ZNF395, ZNF396, ZNF397, ZNF398, ZNF407, ZNF407-AS1, ZNF408, ZNF41,
ZNF410, ZNF414, ZNF416, ZNF417, ZNF418, ZNF419, ZNF420, ZNF423, ZNF425, ZNF426, ZNF426-DT, ZNF428, ZNF429, ZNF43, ZNF430, ZNF431, ZNF432, ZNF433, ZNF433-AS1, ZNF436, ZNF436-AS1, ZNF438, ZNF439, ZNF44, ZNF440,
ZNF441, ZNF442, ZNF443, ZNF444, ZNF445, ZNF446, ZNF449, ZNF45, ZNF451, ZNF454, ZNF460, ZNF460-AS1, ZNF461, ZNF462, ZNF468, ZNF470, ZNF470-DT, ZNF473, ZNF48, ZNF483, ZNF484, ZNF485, ZNF486, ZNF487, ZNF488,
ZNF490, ZNF491, ZNF493, ZNF496, ZNF497, ZNF500, ZNF501, ZNF502, ZNF506, ZNF507, ZNF510, ZNF511, ZNF511-PRAP1, ZNF512, ZNF513, ZNF514, ZNF516, ZNF516-AS1, ZNF516-DT, ZNF517, ZNF518A, ZNF518B, ZNF519, ZNF521, ZNF524,
ZNF525, ZNF526, ZNF527, ZNF529, ZNF529-AS1, ZNF532, ZNF536, ZNF540, ZNF542P, ZNF543, ZNF544, ZNF546, ZNF547, ZNF548, ZNF549, ZNF550, ZNF551, ZNF552, ZNF554, ZNF555, ZNF557, ZNF558, ZNF559, ZNF559-ZNF177, ZNF561,
ZNF561-AS1, ZNF562, ZNF563, ZNF564, ZNF565, ZNF566, ZNF566-AS1, ZNF567, ZNF568, ZNF569, ZNF56P, ZNF57, ZNF570, ZNF571, ZNF572, ZNF573, ZNF574, ZNF575, ZNF576, ZNF577, ZNF579, ZNF580, ZNF581, ZNF582, ZNF582-DT,
ZNF583, ZNF584, ZNF585A, ZNF585B, ZNF586, ZNF587, ZNF587B, ZNF589, ZNF592, ZNF593, ZNF594, ZNF594-DT, ZNF595, ZNF596, ZNF597, ZNF598, ZNF599, ZNF600, ZNF605, ZNF606, ZNF606-AS1, ZNF607, ZNF608, ZNF609, ZNF610,
ZNF611, ZNF613, ZNF614, ZNF615, ZNF616, ZNF618, ZNF619, ZNF620, ZNF621, ZNF622, ZNF623, ZNF624, ZNF625, ZNF626, ZNF627, ZNF628, ZNF629, ZNF630, ZNF638, ZNF639, ZNF641, ZNF644, ZNF646, ZNF649, ZNF649-AS1,
ZNF652, ZNF652-AS1, ZNF653, ZNF654, ZNF655, ZNF658, ZNF66, ZNF660, ZNF664, ZNF665, ZNF668, ZNF669, ZNF670, ZNF670-ZNF695, ZNF671, ZNF672, ZNF674, ZNF674-AS1, ZNF675, ZNF677, ZNF680, ZNF681, ZNF682, ZNF684, ZNF687,
ZNF687-AS1, ZNF688, ZNF689, ZNF69, ZNF691, ZNF691-DT, ZNF692, ZNF692-DT, ZNF695, ZNF696, ZNF697, ZNF699, ZNF7, ZNF70, ZNF700, ZNF701, ZNF702P, ZNF703, ZNF704, ZNF706, ZNF708, ZNF709, ZNF71, ZNF710, ZNF711,
ZNF713, ZNF714, ZNF717, ZNF718, ZNF721, ZNF724, ZNF726, ZNF730, ZNF732, ZNF736, ZNF737, ZNF738, ZNF74, ZNF740, ZNF746, ZNF747, ZNF747-DT, ZNF749, ZNF75A, ZNF75D, ZNF76, ZNF761, ZNF763, ZNF764, ZNF765,
ZNF766, ZNF767P, ZNF768, ZNF77, ZNF770, ZNF771, ZNF772, ZNF773, ZNF774, ZNF775, ZNF775-AS1, ZNF776, ZNF777, ZNF778, ZNF778-DT, ZNF780A, ZNF780B, ZNF781, ZNF782, ZNF783, ZNF784, ZNF785, ZNF786, ZNF787, ZNF789,
ZNF79, ZNF790, ZNF790-AS1, ZNF791, ZNF792, ZNF793, ZNF793-AS1, ZNF799, ZNF8, ZNF8-DT, ZNF8-ERVK3-1, ZNF800, ZNF804A, ZNF805, ZNF808, ZNF81, ZNF813, ZNF814, ZNF816, ZNF816-ZNF321P, ZNF818P, ZNF821, ZNF823, ZNF826P, ZNF827,
ZNF829, ZNF83, ZNF830, ZNF833P, ZNF835, ZNF836, ZNF837, ZNF839, ZNF84, ZNF84-DT, ZNF843, ZNF844, ZNF845, ZNF85, ZNF850, ZNF850-DT, ZNF852, ZNF853, ZNF860, ZNF862, ZNF865, ZNF875, ZNF876P, ZNF878, ZNF879,
ZNF888, ZNF891, ZNF892, ZNF90, ZNF91, ZNF92, ZNF93, ZNFX1, ZNG1E, ZNHIT1, ZNHIT2, ZNHIT3, ZNHIT6, ZNRD2, ZNRF1, ZNRF2, ZNRF3, ZPR1, ZRANB2, ZRANB2-DT, ZRANB3, ZRSR2, ZSCAN1, ZSCAN10, ZSCAN12,
ZSCAN16, ZSCAN16-AS1, ZSCAN18, ZSCAN2, ZSCAN20, ZSCAN21, ZSCAN22, ZSCAN23, ZSCAN25, ZSCAN26, ZSCAN29, ZSCAN30, ZSCAN31, ZSCAN32, ZSCAN5A, ZSCAN5A-AS1, ZSCAN9, ZSWIM1, ZSWIM2, ZSWIM3, ZSWIM4, ZSWIM5, ZSWIM6, ZSWIM7, ZSWIM8,
ZSWIM9, ZW10, ZWILCH, ZWINT, ZXDC, ZYG11B, ZYX, ZZEF1, ZZZ3
